# regulation of postsynapse assembly (GO:0150052)

Organism: Mus musculus
Source: miEAA, GO Annotations indirect mature

microRNAs (25):
mmu-miR-15a-5p, mmu-miR-181a-5p, mmu-miR-181b-5p, mmu-miR-181c-5p, mmu-miR-181d-5p, mmu-miR-184-3p, mmu-miR-1902, mmu-miR-199a-3p, mmu-miR-199b-3p, mmu-miR-3108-5p, mmu-miR-329-3p, mmu-miR-342-3p, mmu-miR-344d-3p, mmu-miR-344e-3p, mmu-miR-362-3p, mmu-miR-377-3p, mmu-miR-410-3p, mmu-miR-466f-3p, mmu-miR-466i-3p, mmu-miR-466m-3p, mmu-miR-466o-3p, mmu-miR-541-5p, mmu-miR-692, mmu-miR-758-3p, mmu-miR-9-5p
